GO term: vascular endothelial growth factor receptor 1 binding
Species: Bos taurus
Database: Gene Ontology annotations
Description: Binding to a vascular endothelial growth factor receptor 1.
Identifier: GO:0043183
Synonyms: Flt-1 binding; VEGF receptor 1 binding; VEGFR 1 binding
Parent terms: is a vascular endothelial growth factor receptor binding
Aspect: molecular function
Evidence codes: IEA electronic annotation

Genes annotated directly (1):
- CADM4 (cell adhesion molecule 4): enables, IEA
